Set: hypogonadotropic
Species: Homo sapiens
Database: Harmonizome dataset GeneRIF Biological Term Annotations
Set type: biological term
Association: gene-biological term associations from literature-supported statements describing functions of genes
Measurement: association by literature curation

Genes (26):
ANOS1 GNRH1 NR0B1 PROKR2 NSMF IL17RD PIN1 KISS1R FGFR1 F10 F5 TACR3 PROP1 OTUD4 FGF17 WDR11 PROK2 AXL INSL3 TAC3 CHD7 FGF8 RNF216 GNRHR NR5A1
AR
